Organism: Homo sapiens
Source: Human Phenotype Ontology gene annotations

Genes with this phenotype in their diseases (13):
- ATP7A (ATPase copper transporting alpha): occipital horn syndrome (OMIM:304150)
- BPNT2 (3'(2'), 5'-bisphosphate nucleotidase 2): chondrodysplasia with joint dislocations, gPAPP type (OMIM:614078, 2/4)
- DYNC2LI1 (dynein cytoplasmic 2 light intermediate chain 1): Ellis-Van Creveld syndrome (ORPHA:289, frequent)
- EVC (EvC ciliary complex subunit 1): Ellis-Van Creveld syndrome (ORPHA:289, frequent); Ellis-van Creveld syndrome (OMIM:225500)
- EVC2 (EvC ciliary complex subunit 2): Ellis-Van Creveld syndrome (ORPHA:289, frequent); Ellis-van Creveld syndrome (OMIM:225500)
- FGFR3 (fibroblast growth factor receptor 3): Muenke syndrome (OMIM:602849)
- FLNA (filamin A): otopalatodigital syndrome type 1 (OMIM:311300)
- FLNB (filamin B): spondylocarpotarsal synostosis syndrome (OMIM:272460)
- GLI1 (GLI family zinc finger 1): Ellis-Van Creveld syndrome (ORPHA:289, frequent)
- HOXA13 (homeobox A13): hand-foot-genital syndrome (OMIM:140000, 1/1)
- PRKACA (protein kinase cAMP-activated catalytic subunit alpha): Ellis-Van Creveld syndrome (ORPHA:289, frequent)
- PRKACB (protein kinase cAMP-activated catalytic subunit beta): Ellis-Van Creveld syndrome (ORPHA:289, frequent)
- SMOC1 (SPARC related modular calcium binding 1): microphthalmia with limb anomalies (OMIM:206920, 1/4)

Phenotype: Capitate-hamate fusion
Identifier: HP:0001241
Synonyms: Capitate-hamate fusions; Fused capitate and hamate; Fusion of capitate and hamate; Fusion of hamate and capitate
Parent terms: is a Abnormal hamate bone morphology; is a Abnormal capitate bone morphology; is a Carpal synostosis
